Relations of Homo sapiens KIR2DS3 in curated interaction databases, through Pathway Commons

KIR2DS3 interacts with ALG9 (BioGRID) [PMID 33961781]; CNNM1 (BioGRID) [PMID 33961781]; D2HGDH (BioGRID) [PMID 33961781]; EIF2AK3 (BioGRID) [PMID 33961781]; ITPRIP (BioGRID) [PMID 33961781]; KIR2DL1 (BioGRID) [PMID 33961781]; KIR2DL2 (BioGRID) [PMID 33961781]; KIR2DS2 (BioGRID) [PMID 33961781]; KIR2DS5 (BioGRID) [PMID 33961781]; LMF2 (BioGRID) [PMID 33961781]; MGAT4B (BioGRID) [PMID 33961781]; POMT2 (BioGRID) [PMID 33961781]; RTL8C (BioGRID) [PMID 33961781]; SH3BP4 (BioGRID) [PMID 33961781]; TMTC3 (BioGRID) [PMID 33961781]; TUBA1C (BioGRID) [PMID 33961781]; TUBA4A (BioGRID) [PMID 33961781]; TUBB3 (BioGRID) [PMID 33961781]; TUBB8 (BioGRID) [PMID 33961781]; TYROBP (IntAct) [PMID 20890284].